Organism: Xenopus laevis
Source: Xenbase phenotype annotations

Genes whose perturbation gives this phenotype (2):
- tbx6.L (T-box 6 L homeolog): mRNA injection PMID:16343478
- tbx6.S (T-box 6 S homeolog): mRNA injection PMID:16343478

Phenotype: increased size of the anterior neuroectoderm
An increase in the size of the anterior neuroectoderm.
Identifier: XPO:0130407
Synonyms: enlarged anterior neuroectoderm
